Gene class: Congenital disorder of glycosylation
Species: Homo sapiens
Database: Human Protein Atlas

Genes (54):
PGM1, STT3A, EDEM3, SLC35A2, ALG9, B3GLCT, ATP6AP1, DPAGT1, DOLK, SRD5A3, ALG6, STX5, ALG12, DHRSX, TMEM165, MPI, VMA22, DDOST, DPM3, RFT1, COG1, STT3B, COG6, FCSK, ALG8,
NUS1, COG2, SLC35C1, VMA12, GALNT2, MGAT2, MPDU1, PMM2, DPM2, ALG11, SLC35A1, FUT8, SLC39A8, COG3, COG7, DPM1, ATP6AP2, ALG2, MAGT1, SSR4, GET4, ALG13, COG8, ALG3, COG5,
B4GALT1, CAD, ALG1, CAMLG
